Organism: Homo sapiens
Source: Enrichr library Rare Diseases AutoRIF ARCHS4 Predictions
Set type: genes associated with a disease
Resource: https://amp.pharm.mssm.edu/geneshot/

Genes (200):
PPP3R1, CYP2C9, FURIN, NEURL4, SEC61A1, CYP2C8, ASGR2, SEPTIN9, SEC16B, CTSZ, APLP2, ZSWIM8, TTYH3, NOP9, SREBF2, PPP1R9B, PTPA, F7, KLF16, C2, SLC4A2, PPP6R2, ITIH1, PTPN23, TAOK2,
ACADVL, SLC39A14, ARHGEF10L, ATN1, CENPB, AGAP3, PLG, RAB35, APOC1, ITIH4, ANAPC2, GRINA, NOMO1, SCAF1, AKT1, APOH, CHMP4B, TNIP1, PC, PPARD, FAM168B, PSAP, AGT, SMG5, SBF1,
OGFR, SERPINF2, FTCD, PCYT2, MST1, ALB, ABCD1, PRKCSH, MGAT1, APH1A, C4A, PLEKHM2, PIP5K1C, MINK1, MBL2, AKT1S1, SLC22A1, ARF3, SLC2A2, ORM1, NCOR2, PCK2, AP3D1, AGPAT3, ORM2,
SIRPA, TMEM259, CARM1, PPP1R12C, MTND4P20, PXDC1, SLC66A2, HSD17B6, H6PD, NECTIN2, SLC38A10, BAG6, GNB1, PAH, DNAJB2, DNAJC5, NOMO2, CTSD, PLXNB2, NDST1, SQSTM1, MGAT4B, CLPTM1, GANAB, RUSF1,
PHRF1, P4HB, WBP2, CERS2, C8A, ITIH3, TF, PNPLA6, REXO1, LSS, MAPKAPK2, MOGS, ANKRD52, ACP2, DPYS, ABR, CLCN7, TOLLIP, LRP1, ACSM5, EPHX1, ATXN7L3, RXRA, TMBIM1, CHPF2,
MAT1A, GAA, TMEM63B, PDXK, AMBP, CDC42BPB, MAN2B1, APOA5, HPX, INF2, NAGLU, ZDHHC5, SDF4, DNM2, ALDH4A1, BCL2L2, SUPT6H, HPR, PRRC2A, FGL1, MYO9B, CLUH, TOM1, TPCN1, ARHGEF2,
SURF4, SRC, CIC, ZC3H7B, LAMP1, LASP1, STEAP3, GNB2, ISY1-RAB43, GLUD1, SPSB1, TBC1D9B, TFE3, SLC39A7, ATXN2L, APOC4-APOC2, CFB, TMEM127, TNS3, NACC2, FGB, CMTR1, ERF, F9, USF2,
PRKACA, POR, CPB2, NACC1, CLIP2, C8B, NFE2L1, RRBP1, HDLBP, PROC, NUCB1, CAMTA2, CD81, GJB1, ATRN, F11, ARL8A, ITPK1, ARHGEF11, CYP27A1, GAK, AFM, RAB5C, CAPNS1, UPF1

Gene set: Agnosia
